carnitine metabolic process
Mus musculus, Gene Ontology annotations

The chemical reactions and pathways involving carnitine (hydroxy-trimethyl aminobutyric acid), a compound that participates in the transfer of acyl groups across the inner mitochondrial membrane.

Identifier: GO:0009437
Synonyms: carnitine metabolism; vitamin Bt metabolic process; vitamin Bt metabolism
Parent terms: is a amino-acid betaine metabolic process
Child terms with annotated genes: carnitine metabolic process, CoA-linked (3); carnitine catabolic process (1); carnitine biosynthetic process (6)
Aspect: biological process
Evidence codes: IBA biological aspect of ancestor; IDA direct assay; IEA electronic annotation; IGI genetic interaction; IMP mutant phenotype; ISO sequence orthology; ISS sequence or structural similarity

Genes annotated directly (10):
- Slc22a5 (solute carrier family 22 (organic cation transporter), member 5): acts upstream of or within, IMP (occurs in placenta) PMID:15240869; IMP PMID:17027329; IMP (occurs in liver) PMID:1996978; IMP (occurs in skeletal musculature) PMID:1996978; 3 more
- Cpt2 (carnitine palmitoyltransferase 2): involved in, ISS; IEA; ISO
- Crot (carnitine O-octanoyltransferase): involved in, IDA PMID:15492013
- Acadm (acyl-Coenzyme A dehydrogenase, medium chain): acts upstream of or within, IMP PMID:16121256
- Por (cytochrome p450 oxidoreductase): involved in, IEA
- Slc22a4 (solute carrier family 22 (organic cation transporter), member 4): acts upstream of or within, IGI with UniProtKB:Q9H015 PMID:10655497
- Cpt1a (carnitine palmitoyltransferase 1a, liver): involved in, ISS; IBA; ISO; IEA
- Cpt1b (carnitine palmitoyltransferase 1b, muscle): involved in, ISS; IBA; ISO; IEA
- Cpt1c (carnitine palmitoyltransferase 1c): involved in, IBA; ISO
- Aldh9a1 (aldehyde dehydrogenase 9, subfamily A1): acts upstream of or within, IDA PMID:10702312

Shown not to apply (1):
- Cpt1c : involved in, ISS

Further genes annotated to more specific terms (6):
Shmt1, Acadl, Crat, Bbox1, Slc25a45, Tmlhe
